beta-catenin destruction complex
Danio rerio, Gene Ontology annotations

A cytoplasmic protein complex containing glycogen synthase kinase-3-beta (GSK-3-beta), the adenomatous polyposis coli protein (APC), and the scaffolding protein axin, among others; phosphorylates beta-catenin, targets it for degradation by the proteasome.

Identifier: GO:0030877
Synonyms: APC-Axin-1-beta-catenin complex; Axin-APC-beta-catenin-GSK3B complex; BDC; beta-catenin degradation complex
Parent terms: is a intracellular protein-containing complex; is a catalytic complex
Aspect: cellular component
Evidence codes: IBA biological aspect of ancestor; IDA direct assay; ISS sequence or structural similarity; NAS non-traceable author statement

Genes annotated directly (3):
- ankrd6b (ankyrin repeat domain 6b): part of, NAS PMID:12183362
- apc (APC regulator of WNT signaling pathway): part of, ISS; IBA
- axin1 (axin 1): part of, IDA PMID:11390362; IBA

Genes annotated directly: part of, IBA (4):
axin2 gsk3bb gsk3ba apc2
